Organism: Mus musculus
Source: singleCellBase
Tissue: Embryoid body

Markers, PMID 31740535 (45):
Abracl Acta1 Acta2 Actb Actc1 Actg1 Anxa3 Arl4c Arpc5 Bambi Bex1 Bmp4 Ca2 Cabp1 Ccn1 Cd9 Cdc42ep5 Cdkn1a Cdkn1c Cited2 Clic1 Cnih4 Cnn1 Cnn2 Cnn3
Crip2 Csrp1 Cst3 Cyb5a Dstn Eno3 Gata3 Glipr2 Gng2 Gpx7 Hes1 Hspb1 Id1 Id3 Ier5 Ifitm3 Isl1 Krt Krt18 Krt19

Cell type: Cardiac cells, Embryoid body
Papers: Single cell transcriptome dynamics from pluripotency to FLK1+_esoderm
